Enlarged cochlear aqueduct
Homo sapiens, Human Phenotype Ontology gene annotations

Increased size of the cochlear duct, i.e., of a duct that communicates between the perilymphatic space and the subarachnoid space, and transmits a vein from the cochlea to join the internal jugular.

Identifier: HP:0011388
Synonyms: Dilated cochlear aqueduct
Parent terms: is a Abnormal cochlea morphology

Genes with this phenotype in their diseases (4):
- SIX5 (SIX homeobox 5): BOR syndrome (ORPHA:107, frequent)
- EYA1 (EYA transcriptional coactivator and phosphatase 1): BOR syndrome (ORPHA:107, frequent)
- SIX1 (SIX homeobox 1): BOR syndrome (ORPHA:107, frequent)
- FOXP2 (forkhead box P2): 7q31 microdeletion syndrome (ORPHA:251061, occasional)
